Organism: Sus scrofa
Source: Gene Ontology annotations
Aspect: cellular component
Evidence codes: IBA biological aspect of ancestor; IEA electronic annotation

Genes annotated directly (7):
- HAUS1: part of, IEA; IBA
- HAUS2: part of, IEA
- HAUS4: part of, IEA; IBA
- HAUS5: part of, IEA; IBA
- HAUS6: part of, IEA
- HAUS7: part of, IBA; IEA
- HAUS8: part of, IEA

GO term: HAUS complex
A protein complex that localizes to interphase centrosomes and to mitotic spindle tubules and regulates mitotic spindle assembly and centrosome integrity; in human, the complex consists of eight subunits, some of which are homologous to subunits of the Drosophila Augmin complex.
Identifier: GO:0070652
Synonyms: HAUS augmin complex
Parent terms: is a microtubule associated complex
